Organism: Caenorhabditis elegans
Source: Gene Ontology annotations
Aspect: biological process
Evidence codes: IMP mutant phenotype

Genes annotated directly (1):
- zyx-1 (Zyxin): involved in, IMP PMID:25252943

Further genes annotated to more specific terms (3):
cla-1, elks-1, unc-10

GO term: maintenance of synapse structure
A process that preserves the structural organistation and orientation of a synaptic cellular component such as the synaptic cytoskeleton and molecular scaffolds.
Identifier: GO:0099558
Synonyms: synaptic maintenance
Parent terms: is a cell junction maintenance; is a synapse organization
Child terms with annotated genes: maintenance of presynaptic active zone structure (3)
